# cerebral venous thrombosis

Organism: Homo sapiens
Source: Rat Genome Database disease ontology annotations
Evidence codes: IAGP association of genotype and phenotype

This disease involves formation of a blood clot (thrombus) inside a cerebral vein, causing the obstruction of blood flow.

Genes annotated directly (4):
- FBN2 (fibrillin 2): IAGP from ClinVar
- GPX3 (glutathione peroxidase 3): IAGP PMID:18096833
- KIF11 (kinesin family member 11): IAGP from ClinVar PMID:22284827
- PROC (protein C, inactivator of coagulation factors Va and VIIIa): IAGP from ClinVar PMID:1868249

Shown not to apply (1):
- GPX3 : no association, IAGP PMID:19095977

Identifier: DOID:9001211
Synonyms: cerebral vein thrombosis; CVT; thrombosis of cerebral vein
Parent terms: is a intracranial thrombosis; is a Venous Thrombosis
